WDR5 (Homo sapiens): relations recorded in curated interaction databases (part 1 of 2)

WDR5 interacts with AARS1 (BioGRID) [PMID 33022573]; ABCC1 (BioGRID) [PMID 33022573]; ABCE1 (BioGRID) [PMID 33022573]; ABCF1 (BioGRID) [PMID 33022573]; ABT1 (BioGRID) [PMID 33022573]; ACACA (BioGRID) [PMID 37689310]; ACACB (BioGRID) [PMID 37689310]; ACAT1 (BioGRID) [PMID 33022573]; ACIN1 (BioGRID) [PMID 33022573]; ACLY (BioGRID) [PMID 35831314]; ACO2 (BioGRID) [PMID 33022573]; ACOT9 (BioGRID) [PMID 33022573]; ACSL3 (BioGRID) [PMID 33022573]; ACSL4 (BioGRID) [PMID 33022573]; ACSL5 (BioGRID) [PMID 33022573]; ACTB (DIP/BioGRID) [PMID 19047629, 19433796, 33022573, 35271311]; ACTBL2 (BioGRID) [PMID 33022573]; ACTG1 (BioGRID) [PMID 33022573]; ACTR1A (BioGRID) [PMID 33022573]; ADD1 (BioGRID) [PMID 33022573]; ADNP (BioGRID) [PMID 24981860]; ADRM1 (BioGRID) [PMID 35831314]; ADSL (BioGRID) [PMID 33022573, 35831314]; AFDN (BioGRID) [PMID 33022573]; AGK (BioGRID) [PMID 33022573].
WDR5 interacts with AGMAT (IntAct/BioGRID) [PMID 27173435, 33022573]; AHCTF1 (BioGRID) [PMID 33022573]; AHCY (IntAct/BioGRID) [PMID 28877994, 35831314]; AHSA1 (BioGRID) [PMID 33022573]; AIMP1 (BioGRID) [PMID 33022573]; AIMP2 (BioGRID) [PMID 33022573]; AKAP17A (BioGRID) [PMID 33022573]; AKAP8 (IntAct/DIP) [PMID 23995757]; AKR1C3 (BioGRID) [PMID 33022573]; ALDH1B1 (BioGRID) [PMID 33022573]; ALDH3A2 (BioGRID) [PMID 33022573]; ALDH4A1 (BioGRID) [PMID 33022573]; ALDH7A1 (BioGRID) [PMID 33022573]; ALYREF (BioGRID) [PMID 33022573]; ANAPC1 (BioGRID) [PMID 32076268]; ANAPC2 (IntAct/BioGRID) [PMID 32076268, 32296183]; ANAPC7 (BioGRID) [PMID 32076268]; ANKHD1 (BioGRID) [PMID 33022573]; ANKRD11 (IntAct/BioGRID) [PMID 26496610]; APEX1 (BioGRID) [PMID 33022573]; API5 (BioGRID) [PMID 33022573]; APOE (BioGRID) [PMID 33022573]; APOOL (BioGRID) [PMID 33022573]; APP (BioGRID) [PMID 21244100, 21832049]; APRT (BioGRID) [PMID 33022573].
WDR5 interacts with AR (BioGRID) [PMID 33640491, 35785414]; ARCN1 (BioGRID) [PMID 33022573]; ARF4 (BioGRID) [PMID 33022573]; ARFGAP1 (BioGRID) [PMID 33022573]; ARHGEF2 (IntAct/BioGRID) [PMID 27705803, 33472061]; ARL1 (BioGRID) [PMID 33022573]; ASH2L (IntAct/DIP/BioGRID) [PMID 15199122, 15960974, 15960975, 16253997, 16603732, 16878130 and 31 more]; ASPH (BioGRID) [PMID 33022573]; ASXL1 (BioGRID) [PMID 36180891]; ASXL2 (BioGRID) [PMID 20581860, 36180891]; ASXL3 (BioGRID) [PMID 36180891]; ATAD3A (BioGRID) [PMID 33022573]; ATAD3B (BioGRID) [PMID 33022573]; ATF1 (BioGRID) [PMID 33022573]; ATN1 (IntAct/DIP/BioGRID) [PMID 16713569, 24981860, 25519132, 26186194, 27705803, 28514442 and 2 more]; ATP1A1 (BioGRID) [PMID 33022573]; ATP2A2 (BioGRID) [PMID 33022573]; ATP5F1A (BioGRID) [PMID 33022573, 37689310]; ATP5F1B (BioGRID) [PMID 33022573]; ATP5F1C (BioGRID) [PMID 33022573]; ATP5PD (BioGRID) [PMID 33022573]; ATP5PO (BioGRID) [PMID 33022573]; ATP6V1B2 (BioGRID) [PMID 22939629]; AUTS2 (IntAct/DIP/BioGRID) [PMID 25519132]; BAG6 (BioGRID) [PMID 33022573].
WDR5 interacts with BAP1 (BioGRID) [PMID 35446349]; BARD1 (BioGRID) [PMID 22990118]; BBC3 (IntAct/BioGRID) [PMID 32296183]; BCAS2 (BioGRID) [PMID 33022573]; BCLAF1 (BioGRID) [PMID 33022573]; BDNF-AS (BioGRID) [PMID 35280682]; BHLHE41 (BioGRID) [PMID 23555304]; BIRC3 (BioGRID) [PMID 30948266]; BLTP3A (BioGRID) [PMID 33472061]; BMAL1 (BioGRID) [PMID 23555304]; BMI1 (BioGRID) [PMID 24457600]; BOD1 (IntAct/BioGRID) [PMID 23508102, 26186194, 28514442, 33961781]; BOD1L1 (IntAct/BioGRID) [PMID 24981860, 26186194, 27705803, 28514442, 33961781, 35831314]; BOP1 (BioGRID) [PMID 33022573]; BPTF (DIP) [PMID 23995757]; BRCA1 (BioGRID) [PMID 26831064]; BRD4 (BioGRID) [PMID 31239290, 32416067, 33547232]; BTF3 (BioGRID) [PMID 33644029]; BUB3 (IntAct/BioGRID) [PMID 24981860, 33022573]; BUD31 (BioGRID) [PMID 33022573]; BYSL (BioGRID) [PMID 33022573]; BZW1 (BioGRID) [PMID 35831314]; C17orf49 (IntAct/DIP/BioGRID) [PMID 15960975, 23995757, 35831314]; C3 (BioGRID) [PMID 33022573]; C9 (BioGRID) [PMID 33022573].
WDR5 interacts with CAND1 (IntAct/BioGRID) [PMID 21145461]; CANX (BioGRID) [PMID 33022573]; CAPRIN1 (BioGRID) [PMID 33022573]; CAPZB (BioGRID) [PMID 35271311]; CARM1 (BioGRID) [PMID 19660582]; CBR1 (BioGRID) [PMID 33022573]; CBX1 (IntAct/BioGRID) [PMID 24981860, 27705803]; CBX3 (IntAct/BioGRID) [PMID 24981860, 27705803, 33022573]; CBX8 (BioGRID) [PMID 33022573]; CCDC47 (BioGRID) [PMID 33022573]; CCND1 (BioGRID) [PMID 21654808]; CCNF (BioGRID) [PMID 33729478, 36114006]; CCT2 (IntAct/BioGRID) [PMID 27705803, 37689310]; CCT3 (IntAct/BioGRID) [PMID 27705803, 33022573]; CCT4 (IntAct/BioGRID) [PMID 27705803, 33022573, 35831314, 37689310]; CCT5 (IntAct/BioGRID) [PMID 27705803, 33022573, 37689310]; CCT6A (IntAct/BioGRID) [PMID 27705803, 37689310]; CCT7 (IntAct/BioGRID) [PMID 27705803, 33022573, 35831314]; CCT8 (IntAct/BioGRID) [PMID 27705803, 33022573]; CDC20 (BioGRID) [PMID 32076268]; CDC27 (BioGRID) [PMID 32076268]; CDCA5 (BioGRID) [PMID 31010829]; CDIPT (BioGRID) [PMID 33022573]; CDK8 (IntAct/BioGRID) [PMID 29568061]; CDKN2AIP (BioGRID) [PMID 33022573].
WDR5 interacts with CDKN2B-AS1 (BioGRID) [PMID 32513988]; CDV3 (BioGRID) [PMID 33022573]; CEBPB (BioGRID) [PMID 31379854]; CENPV (BioGRID) [PMID 33022573]; CEP55 (BioGRID) [PMID 25666610]; CEP72 (IntAct/BioGRID) [PMID 27705803]; CFL1 (BioGRID) [PMID 33022573]; CFL2 (BioGRID) [PMID 33022573]; CHD3 (BioGRID) [PMID 35831314]; CHD4 (BioGRID) [PMID 33022573, 35831314]; CHD7 (BioGRID) [PMID 24705355]; CHD8 (IntAct/BioGRID) [PMID 15960975, 18378692, 20085832, 24705355, 33472061, 35831314]; CHMP1B (BioGRID) [PMID 25666610]; CHTOP (BioGRID) [PMID 33022573]; CIAO1 (BioGRID) [PMID 17041588]; CIC (BioGRID) [PMID 29844126]; CIRBP (BioGRID) [PMID 33022573]; CIT (BioGRID) [PMID 31586073]; CKAP2 (IntAct/BioGRID) [PMID 26496610]; CKAP4 (BioGRID) [PMID 33022573]; CLSPN (BioGRID) [PMID 33472061]; CLTC (BioGRID) [PMID 33022573]; CLUAP1 (BioGRID) [PMID 29615496]; CNBP (BioGRID) [PMID 33022573]; CNDP2 (BioGRID) [PMID 35831314].
WDR5 interacts with CNP (BioGRID) [PMID 33022573]; COASY (BioGRID) [PMID 33022573]; COMT (BioGRID) [PMID 33022573]; COP1 (BioGRID) [PMID 17041588]; COPA (BioGRID) [PMID 33022573]; COPB1 (BioGRID) [PMID 33022573]; COPB2 (BioGRID) [PMID 33022573]; COPE (BioGRID) [PMID 33022573]; COPG1 (BioGRID) [PMID 33022573]; COPS5 (IntAct/BioGRID) [PMID 21145461]; CPNE1 (BioGRID) [PMID 33022573]; CPSF2 (BioGRID) [PMID 33022573, 35831314]; CPSF6 (BioGRID) [PMID 33022573, 35831314]; CPSF7 (BioGRID) [PMID 33022573]; CPT1A (IntAct/BioGRID) [PMID 26496610]; CREBBP (BioGRID) [PMID 19660582]; CRIP2 (BioGRID) [PMID 33022573]; CSE1L (BioGRID) [PMID 22939629, 33022573]; CSNK1A1 (BioGRID) [PMID 33022573]; CSNK1D (IntAct/BioGRID) [PMID 32707033]; CSNK1E (IntAct/BioGRID) [PMID 23455922, 32707033]; CSNK2A1 (IntAct/DIP/BioGRID) [PMID 25519132, 27705803, 33022573, 35271311]; CSNK2A2 (IntAct/DIP/BioGRID) [PMID 23455922, 25519132, 27705803, 35271311]; CSNK2B (DIP/BioGRID) [PMID 25519132, 35271311]; CTNNA1 (BioGRID) [PMID 33022573].
WDR5 interacts with CTNNB1 (BioGRID) [PMID 33022573]; CTNND1 (BioGRID) [PMID 33022573]; CTSB (BioGRID) [PMID 33022573]; CTTN (IntAct) [PMID 28877994]; CUL1 (IntAct/BioGRID) [PMID 21145461]; CUL3 (IntAct/BioGRID) [PMID 21145461]; CUL4A (IntAct/BioGRID) [PMID 17041588, 31155351, 35831314]; CUL4B (IntAct/BioGRID) [PMID 17041588, 31155351]; CXXC1 (IntAct/DIP/BioGRID) [PMID 16253997, 18082152, 18680430, 19410543, 19433449, 20305087 and 10 more]; CYLD (BioGRID) [PMID 27591049]; CYP24A1 (BioGRID) [PMID 33022573]; CYP2S1 (BioGRID) [PMID 33022573]; CYSTM1 (BioGRID) [PMID 33022573]; DARS1 (BioGRID) [PMID 33022573]; DCAF6 (BioGRID) [PMID 36688959]; DCAF7 (DIP) [PMID 25519132]; DCXR (BioGRID) [PMID 33022573]; DDA1 (BioGRID) [PMID 31155351]; DDB1 (IntAct/BioGRID) [PMID 17041588, 31155351, 33022573, 35831314]; DDB2 (BioGRID) [PMID 33022573]; DDOST (BioGRID) [PMID 33022573]; DDRGK1 (BioGRID) [PMID 32807901, 33022573]; DDX17 (BioGRID) [PMID 33022573]; DDX18 (BioGRID) [PMID 33022573]; DDX21 (BioGRID) [PMID 33022573].
WDR5 interacts with DDX27 (BioGRID) [PMID 33022573]; DDX39B (BioGRID) [PMID 33022573]; DDX3X (BioGRID) [PMID 33022573]; DDX46 (BioGRID) [PMID 33022573]; DDX47 (BioGRID) [PMID 33022573]; DDX5 (BioGRID) [PMID 33022573]; DDX54 (BioGRID) [PMID 33022573]; DDX6 (BioGRID) [PMID 33022573]; DDX60L (BioGRID) [PMID 33022573]; DEK (BioGRID) [PMID 33022573]; DHCR24 (BioGRID) [PMID 33022573]; DHCR7 (BioGRID) [PMID 33022573]; DHRS1 (BioGRID) [PMID 33022573]; DHX15 (BioGRID) [PMID 33022573]; DHX9 (BioGRID) [PMID 33022573]; DIAPH1 (BioGRID) [PMID 33022573]; DKC1 (BioGRID) [PMID 33022573]; DLST (BioGRID) [PMID 33022573]; DNAJA2 (BioGRID) [PMID 33022573]; DNAJA3 (BioGRID) [PMID 33022573]; DNAJB11 (BioGRID) [PMID 33022573]; DNAJC11 (BioGRID) [PMID 33022573]; DNAJC8 (BioGRID) [PMID 33022573]; DNAJC9 (BioGRID) [PMID 33022573]; DNM1L (IntAct/BioGRID) [PMID 26496610, 35831314].
WDR5 interacts with DNM2 (BioGRID) [PMID 33022573]; DNMT1 (BioGRID) [PMID 33022573]; DOT1L (BioGRID) [PMID 35850772]; DPY30 (IntAct/DIP/BioGRID) [PMID 17500065, 19047629, 19556245, 20305087, 22231400, 23995757 and 6 more]; DPYSL2 (BioGRID) [PMID 33022573]; DR1 (IntAct/BioGRID) [PMID 18838386, 26186194, 28514442, 33961781, 35831314]; DRG1 (BioGRID) [PMID 33022573]; DSP (BioGRID) [PMID 33022573]; DTL (IntAct/BioGRID) [PMID 17041588]; DYNC1H1 (IntAct/BioGRID) [PMID 32814053, 33022573]; DYNC1I2 (BioGRID) [PMID 35831314]; DYNC1LI2 (BioGRID) [PMID 33022573]; DYNC2H1 (IntAct/BioGRID) [PMID 26496610]; DYNC2LI1 (IntAct/BioGRID) [PMID 26496610]; DYRK2 (IntAct/BioGRID) [PMID 32707033]; E2F4 (BioGRID) [PMID 35253629]; E2F6 (IntAct/BioGRID) [PMID 15960975, 24981860, 26186194, 26496610, 27705803, 28514442 and 1 more]; ECI2 (BioGRID) [PMID 33022573]; ECPAS (BioGRID) [PMID 33022573]; ECT2 (BioGRID) [PMID 25666610]; EDC4 (BioGRID) [PMID 33022573]; EEF1A1 (BioGRID) [PMID 33022573]; EEF1B2 (BioGRID) [PMID 33022573]; EEF1D (BioGRID) [PMID 33022573]; EEF1G (BioGRID) [PMID 33022573].
WDR5 interacts with EEF2 (BioGRID) [PMID 33022573]; EEFSEC (BioGRID) [PMID 33022573]; EFTUD2 (BioGRID) [PMID 28515276, 35831314]; EHD1 (BioGRID) [PMID 33022573]; EHMT2 (IntAct/BioGRID) [PMID 27705803]; EIF2B4 (BioGRID) [PMID 33022573]; EIF2B5 (BioGRID) [PMID 33022573]; EIF2D (BioGRID) [PMID 26344197]; EIF2S1 (BioGRID) [PMID 33022573]; EIF2S2 (BioGRID) [PMID 33022573]; EIF2S3 (BioGRID) [PMID 33022573]; EIF3A (BioGRID) [PMID 33022573]; EIF3B (BioGRID) [PMID 33022573]; EIF3C (BioGRID) [PMID 33022573]; EIF3D (BioGRID) [PMID 33022573]; EIF3E (BioGRID) [PMID 33022573]; EIF3F (BioGRID) [PMID 33022573]; EIF3I (BioGRID) [PMID 33022573]; EIF3L (BioGRID) [PMID 33022573]; EIF3M (BioGRID) [PMID 33022573]; EIF4A3 (BioGRID) [PMID 33022573]; EIF4E (BioGRID) [PMID 33022573]; EIF4G1 (BioGRID) [PMID 33022573]; EIF5 (BioGRID) [PMID 33022573]; EIF5A (BioGRID) [PMID 33022573].
WDR5 interacts with EML4 (BioGRID) [PMID 33022573]; ENG (IntAct/BioGRID) [PMID 31540324]; ENO1 (BioGRID) [PMID 33022573]; EP300 (DIP/BioGRID) [PMID 23870121, 25519132]; EPAS1 (BioGRID) [PMID 25517638]; EPB41L5 (IntAct/BioGRID) [PMID 26496610]; EPPK1 (BioGRID) [PMID 33022573]; EPRS1 (BioGRID) [PMID 33022573, 33472061]; EPS8L2 (BioGRID) [PMID 33022573]; ERGIC1 (BioGRID) [PMID 33022573]; ERH (BioGRID) [PMID 33022573]; ERMP1 (BioGRID) [PMID 33022573]; ESR1 (BioGRID) [PMID 16603732, 21502505, 33731348]; ESR2 (BioGRID) [PMID 29509190]; ESYT1 (BioGRID) [PMID 33022573]; ETFA (BioGRID) [PMID 33022573]; ETFB (BioGRID) [PMID 33022573]; EWSR1 (BioGRID) [PMID 33022573]; EXOSC10 (BioGRID) [PMID 33022573]; FAM199X (IntAct/BioGRID) [PMID 26186194, 27705803, 28514442, 32296183, 33961781]; FAM98B (BioGRID) [PMID 33022573]; FARSA (BioGRID) [PMID 33022573]; FASN (BioGRID) [PMID 33022573]; FASTKD2 (BioGRID) [PMID 33022573]; FASTKD5 (BioGRID) [PMID 33022573].
WDR5 interacts with FBL (BioGRID) [PMID 33022573]; FBRS (DIP) [PMID 25519132]; FBXW7 (BioGRID) [PMID 32350066, 36395886]; FDFT1 (BioGRID) [PMID 33022573]; FDXR (BioGRID) [PMID 33022573]; FEN1 (BioGRID) [PMID 33022573]; FIP1L1 (BioGRID) [PMID 33022573]; FKBP3 (BioGRID) [PMID 33022573]; FLII (BioGRID) [PMID 33022573]; FLNA (BioGRID) [PMID 33022573, 37689310]; FLNB (BioGRID) [PMID 33022573]; FMR1 (IntAct) [PMID 31413325]; FN1 (BioGRID) [PMID 33022573]; FNBP1L (BioGRID) [PMID 33022573]; FOXA1 (BioGRID) [PMID 27926873, 30572598]; FUBP3 (BioGRID) [PMID 33022573]; FUS (BioGRID) [PMID 33022573]; FXR1 (BioGRID) [PMID 33022573]; FXR2 (BioGRID) [PMID 33022573]; FZR1 (BioGRID) [PMID 32076268]; G3BP1 (BioGRID) [PMID 33022573]; G3BP2 (BioGRID) [PMID 33022573]; GABARAPL2 (IntAct) [PMID 20562859]; GALE (BioGRID) [PMID 33022573]; GAPDH (BioGRID) [PMID 33022573, 35831314].
WDR5 interacts with GARRE1 (IntAct/BioGRID) [PMID 26496610]; GARS1 (BioGRID) [PMID 33022573]; GATAD2B (IntAct/BioGRID) [PMID 26496610]; GBF1 (BioGRID) [PMID 33022573]; GCLM (BioGRID) [PMID 33022573]; GCN1 (BioGRID) [PMID 33022573]; GDF15 (BioGRID) [PMID 33022573]; GFM2 (BioGRID) [PMID 33022573]; GFPT1 (BioGRID) [PMID 33022573]; GIGYF2 (BioGRID) [PMID 35831314]; GIPC2 (BioGRID) [PMID 33022573]; GLB1 (BioGRID) [PMID 33022573]; GLG1 (BioGRID) [PMID 33022573]; GLTP (BioGRID) [PMID 33022573]; GMNN (BioGRID) [PMID 32076268]; GNAI2 (BioGRID) [PMID 33022573]; GNAI3 (BioGRID) [PMID 33022573]; GNL1 (BioGRID) [PMID 33022573]; GNL3 (BioGRID) [PMID 33022573]; GOLGA2 (IntAct/BioGRID) [PMID 29568061, 33022573]; GOLGA3 (BioGRID) [PMID 35831314]; GOLGB1 (BioGRID) [PMID 33022573]; GOLT1B (BioGRID) [PMID 33022573]; GPI (BioGRID) [PMID 33022573]; GPX1 (BioGRID) [PMID 33022573].
WDR5 interacts with GRHL1 (IntAct) [PMID 35013237]; GRWD1 (IntAct/BioGRID) [PMID 17041588, 29991511, 34933446]; GSK3B (BioGRID) [PMID 36395886]; GSPT1 (BioGRID) [PMID 35831314]; GTF2F1 (BioGRID) [PMID 33022573]; GTF2I (BioGRID) [PMID 33472061]; GTF3C5 (BioGRID) [PMID 33022573]; GTPBP1 (BioGRID) [PMID 33022573]; GTPBP4 (BioGRID) [PMID 33022573]; H1-1 (BioGRID) [PMID 24360965]; H1-10 (BioGRID) [PMID 33022573]; H1-2 (BioGRID) [PMID 18258596, 24360965, 33022573]; H1-4 (BioGRID) [PMID 33022573]; H1-6 (BioGRID) [PMID 33022573]; H2AC4 (BioGRID) [PMID 33022573]; H2AC8 (BioGRID) [PMID 33022573]; H2AX (BioGRID) [PMID 33022573]; H2AZ1 (BioGRID) [PMID 28242625, 33022573, 35271311]; H2BC11 (BioGRID) [PMID 33022573]; H2BC21 (BioGRID) [PMID 35271311]; H2BC3 (BioGRID) [PMID 27248496, 33022573]; H3-3A (IntAct/BioGRID) [PMID 17041588, 19556245, 33022573, 36089195]; H3-3B (IntAct/BioGRID) [PMID 17041588, 19556245, 33022573, 36089195]; H3-4 (BioGRID) [PMID 21124902, 21135039, 24788516, 24793694]; H3C1 (IntAct/BioGRID) [PMID 15960974, 16600877, 16829959, 16829960, 16946699, 17041588 and 8 more].
WDR5 interacts with H3C10 (IntAct/BioGRID) [PMID 15960974, 16600877, 16829959, 16829960, 16946699, 17041588 and 8 more]; H3C11 (IntAct/BioGRID) [PMID 15960974, 16600877, 16829959, 16829960, 16946699, 17041588 and 8 more]; H3C12 (IntAct/BioGRID) [PMID 15960974, 16600877, 16829959, 16829960, 16946699, 17041588 and 8 more]; H3C13 (IntAct) [PMID 17041588, 19556245]; H3C14 (IntAct) [PMID 17041588, 19556245]; H3C15 (IntAct) [PMID 17041588, 19556245]; H3C2 (IntAct/BioGRID) [PMID 15960974, 16600877, 16829959, 16829960, 16946699, 17041588 and 8 more]; H3C3 (IntAct/BioGRID) [PMID 15960974, 16600877, 16829959, 16829960, 16946699, 17041588 and 8 more]; H3C4 (IntAct/BioGRID) [PMID 15960974, 16600877, 16829959, 16829960, 16946699, 17041588 and 8 more]; H3C6 (IntAct/BioGRID) [PMID 15960974, 16600877, 16829959, 16829960, 16946699, 17041588 and 8 more]; H3C7 (IntAct/BioGRID) [PMID 15960974, 16600877, 16829959, 16829960, 16946699, 17041588 and 8 more]; H3C8 (IntAct/BioGRID) [PMID 15960974, 16600877, 16829959, 16829960, 16946699, 17041588 and 8 more]; H4C1 (BioGRID) [PMID 24360965, 30804502, 33022573]; H4C11 (BioGRID) [PMID 24360965, 30804502, 33022573]; H4C12 (BioGRID) [PMID 24360965, 30804502, 33022573]; H4C13 (BioGRID) [PMID 24360965, 30804502, 33022573]; H4C14 (BioGRID) [PMID 24360965, 30804502, 33022573]; H4C15 (BioGRID) [PMID 24360965, 30804502, 33022573]; H4C16 (BioGRID) [PMID 24360965, 30804502, 33022573]; H4C2 (BioGRID) [PMID 24360965, 30804502, 33022573]; H4C3 (BioGRID) [PMID 24360965, 30804502, 33022573]; H4C4 (BioGRID) [PMID 24360965, 30804502, 33022573]; H4C5 (BioGRID) [PMID 24360965, 30804502, 33022573]; H4C6 (BioGRID) [PMID 24360965, 30804502, 33022573]; H4C8 (BioGRID) [PMID 24360965, 30804502, 33022573].
WDR5 interacts with H4C9 (BioGRID) [PMID 24360965, 30804502, 33022573]; HACD3 (IntAct/BioGRID) [PMID 27705803]; HADHB (BioGRID) [PMID 33022573]; HARS1 (BioGRID) [PMID 26344197]; HCFC1 (IntAct/DIP/BioGRID) [PMID 12670868, 15199122, 15960975, 20305087, 22939629, 23995757 and 4 more]; HCFC2 (IntAct/BioGRID) [PMID 15199122, 24981860, 26186194, 27705803, 28514442, 33961781]; HDAC1 (IntAct/BioGRID) [PMID 22689669, 23752268, 26186194, 27705803, 28514442, 33022573 and 4 more]; HDAC2 (IntAct/BioGRID) [PMID 27705803, 28514442, 33472061, 33601056, 35271311, 35831314]; HDAC3 (BioGRID) [PMID 21884981, 32513988, 33601056]; HDAC5 (BioGRID) [PMID 21081666]; HDGF (IntAct/BioGRID) [PMID 21907836]; HDGFL2 (BioGRID) [PMID 33022573]; HDLBP (BioGRID) [PMID 33022573]; HEATR1 (BioGRID) [PMID 33022573]; HELB (IntAct/BioGRID) [PMID 27705803, 33472061]; HELLS (BioGRID) [PMID 26344197]; HEPHL1 (BioGRID) [PMID 33022573]; HIP1R (BioGRID) [PMID 33022573]; HLA-A (BioGRID) [PMID 33022573]; HM13 (BioGRID) [PMID 33022573]; HMGA1 (BioGRID) [PMID 33022573, 35271311]; HMGB1 (BioGRID) [PMID 33022573]; HMGB2 (BioGRID) [PMID 33022573]; HMGXB4 (DIP) [PMID 23995757]; HNF4A (IntAct/BioGRID) [PMID 35140242].
WDR5 interacts with HNRNPA0 (BioGRID) [PMID 33022573]; HNRNPA1 (BioGRID) [PMID 33022573]; HNRNPA2B1 (BioGRID) [PMID 33022573]; HNRNPA3 (BioGRID) [PMID 33022573, 35831314]; HNRNPAB (BioGRID) [PMID 33022573]; HNRNPC (BioGRID) [PMID 33022573]; HNRNPD (BioGRID) [PMID 33022573]; HNRNPDL (BioGRID) [PMID 33022573]; HNRNPF (DIP/BioGRID) [PMID 23995757, 33022573, 35831314]; HNRNPH1 (BioGRID) [PMID 26760575, 33022573]; HNRNPH2 (BioGRID) [PMID 33022573]; HNRNPK (BioGRID) [PMID 33022573]; HNRNPL (BioGRID) [PMID 33022573]; HNRNPM (BioGRID) [PMID 33022573]; HNRNPR (BioGRID) [PMID 33022573]; HNRNPU (BioGRID) [PMID 33022573]; HNRNPUL2 (BioGRID) [PMID 33022573]; HOTTIP (BioGRID) [PMID 32067741]; HSD17B12 (BioGRID) [PMID 33022573]; HSD17B4 (BioGRID) [PMID 33022573]; HSDL2 (BioGRID) [PMID 33022573]; HSF2 (IntAct/BioGRID) [PMID 25416956, 31515488, 32296183, 33472061]; HSP90AA1 (BioGRID) [PMID 35831314]; HSP90AB1 (BioGRID) [PMID 33022573]; HSP90B1 (BioGRID) [PMID 33022573].
WDR5 interacts with HSPA1A (BioGRID) [PMID 33022573]; HSPA1B (BioGRID) [PMID 33022573]; HSPA4 (BioGRID) [PMID 35831314]; HSPA5 (BioGRID) [PMID 33022573, 35831314]; HSPA7 (BioGRID) [PMID 33022573]; HSPA8 (BioGRID) [PMID 33022573, 35831314]; HSPA9 (BioGRID) [PMID 33022573]; HSPD1 (IntAct/BioGRID) [PMID 26496610, 33022573]; HSPE1 (BioGRID) [PMID 33022573]; HYOU1 (BioGRID) [PMID 33022573]; IARS1 (BioGRID) [PMID 33022573, 33472061]; ICAM1 (BioGRID) [PMID 33022573]; IDH1 (BioGRID) [PMID 33022573]; IDH2 (BioGRID) [PMID 33022573]; IDH3A (BioGRID) [PMID 33022573]; IGF2BP1 (BioGRID) [PMID 33022573]; IGF2BP2 (BioGRID) [PMID 33022573]; IGF2BP3 (BioGRID) [PMID 33022573]; IKBKG (IntAct/BioGRID) [PMID 20098747]; ILF2 (BioGRID) [PMID 33022573]; ILF3 (BioGRID) [PMID 33022573]; IMMT (BioGRID) [PMID 33022573]; IMPDH2 (BioGRID) [PMID 33022573]; ING2 (BioGRID) [PMID 22689669]; INO80 (IntAct/BioGRID) [PMID 23508102, 26496610, 32076268].
WDR5 interacts with INO80B (BioGRID) [PMID 28561026]; INO80C (IntAct/BioGRID) [PMID 15960975, 35831314]; INTS3 (BioGRID) [PMID 33022573]; IPO4 (BioGRID) [PMID 33022573]; IPO5 (BioGRID) [PMID 33022573]; IQGAP1 (BioGRID) [PMID 33022573, 35831314]; IQSEC1 (BioGRID) [PMID 33472061]; ITIH2 (BioGRID) [PMID 33022573]; ITPR3 (BioGRID) [PMID 33022573]; JUN (IntAct) [PMID 25609649]; JUP (BioGRID) [PMID 33022573]; KANSL1 (IntAct/BioGRID) [PMID 15960975, 19854137, 24788516, 24981860, 26186194, 26496610 and 4 more]; KANSL2 (IntAct/BioGRID) [PMID 24788516, 24981860, 27705803]; KANSL3 (IntAct/BioGRID) [PMID 24981860, 27705803]; KARS1 (BioGRID) [PMID 33022573]; KAT14 (IntAct/BioGRID) [PMID 21531708, 24981860, 26186194, 27705803, 28514442, 33961781]; KAT2A (IntAct/BioGRID) [PMID 18838386, 26186194, 28514442, 30274785, 33961781]; KAT2B (IntAct/BioGRID) [PMID 18838386, 26186194, 28514442, 33961781]; KAT6A (IntAct/BioGRID) [PMID 20581860, 36180891]; KAT8 (IntAct/BioGRID) [PMID 15960975, 20479123, 24981860, 27705803, 35831314]; KDM1A (BioGRID) [PMID 35831314]; KDM1B (BioGRID) [PMID 20670891]; KDM2A (IntAct/BioGRID) [PMID 24981860]; KDM4B (BioGRID) [PMID 21502505]; KDM6A (IntAct/DIP/BioGRID) [PMID 17178841, 17761849, 17825402, 19047629, 19433796, 24981860 and 5 more].
WDR5 interacts with KDM6B (BioGRID) [PMID 17825402]; KHDRBS1 (BioGRID) [PMID 33022573]; KHSRP (DIP/BioGRID) [PMID 23995757, 33022573]; KIF23 (BioGRID) [PMID 25666610]; KIF2A (BioGRID) [PMID 33472061]; KIF2C (BioGRID) [PMID 26344197]; KIF5B (BioGRID) [PMID 33022573]; KLF12 (IntAct/BioGRID) [PMID 35140242]; KLF16 (BioGRID) [PMID 33022573]; KLF3 (IntAct/BioGRID) [PMID 35140242]; KLK6 (IntAct) [PMID 32814053]; KMT2A (BIND/IntAct/DIP/BioGRID) [PMID 15199122, 15960975, 16878130, 16892064, 18840606, 19556245 and 25 more]; KMT2B (IntAct/DIP/BioGRID) [PMID 18840606, 19047629, 19433796, 20305087, 22266653, 22665483 and 11 more]; KMT2C (IntAct/DIP/BioGRID) [PMID 17500065, 19047629, 19433796, 22266653, 22665483, 24981860 and 7 more]; KMT2D (IntAct/BioGRID) [PMID 15960974, 15960975, 16603732, 17178841, 17500065, 17925232 and 19 more]; KRT1 (BioGRID) [PMID 33022573]; KRT14 (BioGRID) [PMID 33022573]; KRT17 (BioGRID) [PMID 33022573]; KRT18 (BioGRID) [PMID 35831314]; KRT19 (BioGRID) [PMID 33022573]; KRT2 (BioGRID) [PMID 33022573]; KRT6B (BioGRID) [PMID 33022573]; KRT8 (BioGRID) [PMID 33022573]; KRT9 (BioGRID) [PMID 33022573]; KTN1 (BioGRID) [PMID 33022573].
WDR5 interacts with L3MBTL2 (IntAct/BioGRID) [PMID 24981860, 26186194, 27705803, 28514442, 33961781]; LARP1 (BioGRID) [PMID 33022573]; LAS1L (IntAct) [PMID 15960975]; LBR (BioGRID) [PMID 33022573]; LDHA (BioGRID) [PMID 33022573]; LGALS1 (BioGRID) [PMID 37689310]; LMNB1 (BioGRID) [PMID 33022573]; LMNB2 (BioGRID) [PMID 33022573]; LMO7 (BioGRID) [PMID 33022573]; LONP1 (BioGRID) [PMID 33022573]; LRIF1 (BioGRID) [PMID 24981860]; LRPPRC (BioGRID) [PMID 33022573, 35831314]; LRRC47 (BioGRID) [PMID 33022573]; LRRC59 (BioGRID) [PMID 33022573]; LRRK2 (IntAct) [PMID 24725412]; LSM2 (BioGRID) [PMID 33022573]; LSM4 (BioGRID) [PMID 33022573]; LSM5 (BioGRID) [PMID 33022573]; LTF (BioGRID) [PMID 33022573]; LYAR (BioGRID) [PMID 33022573]; MACF1 (BioGRID) [PMID 33022573]; MACROH2A1 (BioGRID) [PMID 33022573]; MAK16 (BioGRID) [PMID 33022573]; MAN2A1 (BioGRID) [PMID 33022573]; MANF (BioGRID) [PMID 33022573].
WDR5 interacts with MAP1B (DIP) [PMID 23995757]; MAP2K2 (BioGRID) [PMID 33022573]; MAP3K7 (BioGRID) [PMID 35831314]; MAP4 (BioGRID) [PMID 33022573, 35831314]; MAP7D1 (BioGRID) [PMID 33022573]; MAPK1 (BioGRID) [PMID 33022573]; MAPKAP1 (IntAct/BioGRID) [PMID 27705803, 33472061]; MAPRE1 (BioGRID) [PMID 33022573]; MARCKS (BioGRID) [PMID 30942445]; MARCKSL1 (BioGRID) [PMID 33022573]; MARF1 (IntAct/BioGRID) [PMID 32296183]; MAT2A (BioGRID) [PMID 33022573]; MATR3 (BioGRID) [PMID 33022573]; MAU2 (BioGRID) [PMID 31010829]; MAVS (IntAct/DIP/BioGRID) [PMID 20080758]; MAX (IntAct/BioGRID) [PMID 20946988, 24981860, 27705803, 35831314]; MBD3 (BioGRID) [PMID 35831314]; MBD5 (BioGRID) [PMID 36180891]; MBD6 (BioGRID) [PMID 36180891]; MBIP (IntAct/BioGRID) [PMID 16189514, 18838386, 24981860, 25416956, 26186194, 26496610 and 4 more]; MCAT (BioGRID) [PMID 26496610]; MCC (IntAct) [PMID 17353931]; MCCC2 (BioGRID) [PMID 37689310]; MCRS1 (IntAct/BioGRID) [PMID 15960975, 24981860, 27705803]; MDM4 (IntAct/BioGRID) [PMID 32296183].
WDR5 interacts with MEN1 (IntAct/DIP/BioGRID) [PMID 14992727, 15199122, 15960975, 20818375, 23508102, 23995757 and 4 more]; MEOX2 (BioGRID) [PMID 32296183]; METAP2 (BioGRID) [PMID 33022573]; METTL16 (BioGRID) [PMID 33022573]; METTL3 (BioGRID) [PMID 33022573]; MGA (IntAct/BioGRID) [PMID 15960975, 24981860, 26186194, 26496610, 27705803, 28514442 and 2 more]; MLLT1 (BioGRID) [PMID 18829457, 18829459]; MLST8 (BioGRID) [PMID 33472061]; MOGS (BioGRID) [PMID 33022573]; MOXD1 (BioGRID) [PMID 20581860]; MRPL11 (IntAct/BioGRID) [PMID 27705803]; MRPL23 (BioGRID) [PMID 33022573]; MRPL46 (BioGRID) [PMID 33022573]; MRPL53 (BioGRID) [PMID 33022573]; MRPS18B (IntAct/BioGRID) [PMID 26496610]; MRPS23 (BioGRID) [PMID 33022573]; MRPS27 (BioGRID) [PMID 33022573]; MRPS35 (BioGRID) [PMID 33022573]; MRPS7 (BioGRID) [PMID 33022573]; MRPS9 (BioGRID) [PMID 33022573]; MSL1 (IntAct/BioGRID) [PMID 27705803, 33472061]; MT-ATP6 (IntAct) [PMID 26496610]; MT-ND5 (BioGRID) [PMID 33022573]; MTA2 (DIP/BioGRID) [PMID 23995757, 35831314]; MTDH (BioGRID) [PMID 33022573].
WDR5 interacts with MTMR1 (BioGRID) [PMID 33472061]; MTOR (BioGRID) [PMID 33472061]; MTX1 (BioGRID) [PMID 33022573]; MYB (BioGRID) [PMID 20093773]; MYBBP1A (BioGRID) [PMID 21531708, 33022573]; MYC (IntAct/BioGRID) [PMID 17353931, 27320920, 29467282, 30415952, 31767764, 33472061 and 3 more]; MYCN (BioGRID) [PMID 26471359]; MYH14 (BioGRID) [PMID 33022573]; MYH9 (BioGRID) [PMID 35831314]; MYL12A (BioGRID) [PMID 33022573]; MYL6 (BioGRID) [PMID 33022573, 35831314]; MYLK (BioGRID) [PMID 33022573]; MYO18A (BioGRID) [PMID 33022573]; MYO1C (BioGRID) [PMID 33022573]; MYO1E (BioGRID) [PMID 33022573, 35831314]; NAA15 (BioGRID) [PMID 33022573]; NACA (BioGRID) [PMID 33022573]; NAPA (IntAct) [PMID 28877994]; NAPG (IntAct) [PMID 28877994]; NARS1 (BioGRID) [PMID 33022573]; NAT10 (BioGRID) [PMID 33022573]; NCKAP1 (BioGRID) [PMID 33022573]; NCL (BioGRID) [PMID 33022573]; NCOA6 (IntAct/DIP/BioGRID) [PMID 17021013, 17178841, 17500065, 17925232, 19047629, 19433796 and 7 more]; NDUFA5 (BioGRID) [PMID 33022573].
WDR5 interacts with NDUFS1 (BioGRID) [PMID 33022573]; NDUFV1 (BioGRID) [PMID 33022573]; NEDD8 (BioGRID) [PMID 33022573]; NFE4 (BioGRID) [PMID 22689669]; NHP2 (BioGRID) [PMID 33022573]; NIPSNAP1 (BioGRID) [PMID 33022573]; NLE1 (BioGRID) [PMID 17041588]; NMT1 (BioGRID) [PMID 33022573]; NOL11 (BioGRID) [PMID 33022573]; NONO (BioGRID) [PMID 33022573]; NOP16 (BioGRID) [PMID 33022573]; NOP2 (BioGRID) [PMID 33022573]; NOP58 (BioGRID) [PMID 33022573]; NPEPPS (BioGRID) [PMID 33022573]; NPM1 (BioGRID) [PMID 33022573]; NR2C2 (BioGRID) [PMID 30463901]; NR2E3 (IntAct/BioGRID) [PMID 32296183]; NSUN2 (BioGRID) [PMID 33022573]; NTAN1 (BioGRID) [PMID 33022573]; NTRK1 (BioGRID) [PMID 25921289]; NUCKS1 (BioGRID) [PMID 35271311]; NUDCD1 (IntAct/BioGRID) [PMID 29021621, 33022573]; NUMB (BioGRID) [PMID 33022573]; NUP107 (BioGRID) [PMID 37689310]; NUP155 (BioGRID) [PMID 33022573].